PMC10913870-pr3c00632_si_001.pdf-116-TCF20_TCF20
Homo sapiens, Harmonizome dataset Rummagene Transcription Factor Associations 2026

Study: PMC10913870
Set type: transcription factor
Association: gene-transcription factor associations from automated text-mining of biomedical literature
Measurement: association by text-mining

Genes (33):
- EZR (ezrin)
- ANKRD11 (ankyrin repeat domain 11)
- KLK6 (kallikrein related peptidase 6)
- MLH1 (mutL homolog 1)
- ZNF696 (zinc finger protein 696)
- S100A14 (S100 calcium binding protein A14)
- POLG2 (DNA polymerase gamma 2, accessory subunit)
- F2 (coagulation factor II, thrombin)
- HMG20A (high mobility group 20A)
- LRRC57 (leucine rich repeat containing 57)
- KLHDC10 (kelch domain containing 10)
- AS3MT (arsenite methyltransferase)
- ATP6V0D1 (ATPase H+ transporting V0 subunit d1)
- MICAL3 (microtubule associated monooxygenase, calponin and LIM domain containing 3)
- DNAH7 (dynein axonemal heavy chain 7)
- RMND5A (required for meiotic nuclear division 5 homolog A)
- GTF2E1 (general transcription factor IIE subunit 1)
- CLDN11 (claudin 11)
- DENND11 (DENN domain containing 11)
- GEMIN6 (gem nuclear organelle associated protein 6)
- WDR41 (WD repeat domain 41)
- LMCD1 (LIM and cysteine rich domains 1)
- SRCIN1 (SRC kinase signaling inhibitor 1)
- RLBP1 (retinaldehyde binding protein 1)
- ACCS (1-aminocyclopropane-1-carboxylate synthase homolog (inactive))
- SDHB (succinate dehydrogenase complex iron sulfur subunit B)
- TMEM115 (transmembrane protein 115)
- TUBB (tubulin beta class I)
- PI4K2B (phosphatidylinositol 4-kinase type 2 beta)
- DCAF13 (DDB1 and CUL4 associated factor 13)
- SART3 (spliceosome associated factor 3, U4/U6 recycling protein)
- UTP18 (UTP18 small subunit processome component)
- CSNK1A1 (casein kinase 1 alpha 1)
